GO term: regulation of DNA-templated transcription
Species: Dictyostelium discoideum
Database: Gene Ontology annotations
Description: Any process that modulates the frequency, rate or extent of cellular DNA-templated transcription.
Identifier: GO:0006355
Synonyms: regulation of cellular transcription, DNA-dependent; regulation of transcription, DNA-dependent; regulation of transcription, DNA-templated
Parent terms: is a regulation of gene expression; is a regulation of RNA biosynthetic process
Regulates: regulates DNA-templated transcription
Child terms with annotated genes: regulation of transcription by RNA polymerase I (5); regulation of transcription by RNA polymerase II (217); regulation of transcription by RNA polymerase III (5); regulation of DNA-templated transcription elongation (10); negative regulation of DNA-templated transcription (43); positive regulation of DNA-templated transcription (104); regulation of transcription by glucose (1); regulation of DNA-templated transcription initiation (7)
Aspect: biological process
Evidence codes: IBA biological aspect of ancestor; IDA direct assay; IEA electronic annotation; IGI genetic interaction; IMP mutant phenotype; ISS sequence or structural similarity

Genes annotated directly (18):
- gpaB (G-protein subunit alpha 2): involved in, IMP (has input gtaC) PMID:34418534
- spt6 (SH2 domain-containing protein): acts upstream of or within, ISS
- vacB (prohibitin domain-containing protein): acts upstream of or within, IGI with vacA, vacC (has input myoI; has input talA) PMID:32482795 | involved in, IEA
- nfyA (hypothetical protein): acts upstream of or within, ISS | involved in, IEA
- wrky1 (hypothetical protein): acts upstream of or within, ISS PMID:15629062 | involved in, IEA; IBA
- pkaC (PKA family protein kinase): involved in, IDA (causally upstream of DNA-binding transcription factor activity; has input DDB_G0287317) PMID:29704004
- srsA (starvation responsive small protein): involved in, IMP PMID:18673382
- vacC (band 7 family protein): acts upstream of or within, IGI with vacA, vacB (has input myoI; has input talA) PMID:32482795
- cycC (hypothetical protein): acts upstream of or within, ISS PMID:12060071
- fthS (formate-dihydrofolate ligase): involved in, IDA PMID:16356468
- DDB_G0293918 (hypothetical protein): acts upstream of or within, IMP (has input rad50; has input UniProtKB:Q557E6; has input smc6; has input mre11) PMID:31550289
- mybC (myb transcription factor): acts upstream of or within, ISS PMID:10331990 | involved in, IBA
- nfyB (hypothetical protein): acts upstream of or within, ISS | involved in, IEA
- srfB (hypothetical protein): acts upstream of or within, ISS PMID:18339368
- vacA (prohibitin domain-containing protein): acts upstream of or within, IGI with vacB, vacC (has input myoI; has input talA) PMID:32482795 | involved in, IEA
- rbbB (ARID/BRIGHT DNA binding domain-containing protein): involved in, IBA; IEA
- DG1062 (hypothetical protein): involved in, IMP PMID:34883046; IBA
- stkA (GATA zinc finger domain-containing protein 1): acts upstream of or within, IMP PMID:8898200 | involved in, IEA

Genes annotated directly: involved in, IEA (102):
bzpC bzpD bzpE bzpF bzpG bzpH bzpI bzpJ bzpK bzpL bzpM bzpN bzpO bzpP bzpQ bzpR bzpS comH ctr9 DDB_G0269374 DDB_G0270054 DDB_G0270590 DDB_G0271052 DDB_G0271272 DDB_G0271948
DDB_G0272054 DDB_G0272056 DDB_G0272264 DDB_G0274295 DDB_G0274333 DDB_G0274877 DDB_G0275017 DDB_G0275333 DDB_G0275335 DDB_G0279563 DDB_G0279635 DDB_G0279699 DDB_G0280079 DDB_G0280133 DDB_G0280491 DDB_G0280797 DDB_G0281045 DDB_G0281165 DDB_G0282499 DDB_G0283075 DDB_G0284063 DDB_G0284577 DDB_G0284641 DDB_G0284871 DDB_G0285205
DDB_G0286135 DDB_G0287139 DDB_G0288227 DDB_G0288967 DDB_G0291348 DDB_G0292186 DDB_G0293934 dimA dimB dstA dstB dstC dstD E2F gtaC gtaD gtaE gtaF gtaG gtaH gtaI gtaJ gtaK gtaM gtaN
gtaO gtaP gtaQ gtaR gtaS gtaT gtaU gtaV gtaW gtaX gtaY gtf2h3 hbx10 hbx11 hbx2 hbx3 hbx5-1 hbx5-2 hira ino80 med31 mybE mybJ rcdK spt4
tfdp2 warA

Genes annotated directly: involved in, IBA (37):
- DDB_G0293414 (hypothetical protein)
- DDB_G0288069 (hypothetical protein)
- DDB_G0283565 (hypothetical protein)
- prmt2 (protein arginine methyltransferase)
- mybN (hypothetical protein)
- mybB (myb domain-containing protein)
- DDB_G0276237 (hypothetical protein)
- DDB_G0287317 (hypothetical protein)
- arpG (actin related protein 8)
- cudA (hypothetical protein)
- DDB_G0270170 (BRD family protein kinase)
- DDB_G0287875 (ras association domain-containing protein)
- DDB_G0293800 (BRD family protein kinase)
- prmt5 (Skb1 family protein)
- DDB_G0282851 (hypothetical protein)
- DDB_G0281519 (tesmin/TSO1-like, CXC domain-containing protein)
- rbbD (WD-40 repeat-containing protein)
- mybO (hypothetical protein)
- DDB_G0282711 (PHD zinc finger-containing protein)
- prmt1 (protein arginine methyltransferase)
- DDB_G0270306 (hypothetical protein)
- DDB_G0287545 (hypothetical protein)
- DDB_G0279459 (hypothetical protein)
- DDB_G0275737 (hypothetical protein)
- DDB_G0291322 (hypothetical protein)
- tra1 (PIKK family protein kinase)
- DDB_G0289041 (hypothetical protein)
- DDB_G0291700 (hypothetical protein)
- DDB_G0286447 (hypothetical protein)
- dwwA (WW domain-containing protein)
- arpE (actin related protein 5)
- DDB_G0280343 (hypothetical protein)
- DDB_G0282427 (HMG1/2 box-containing protein)
- DDB_G0280397 (hypothetical protein)
- DDB_G0268132 (SET domain-containing protein)
- DDB_G0293478 (hypothetical protein)
- DDB_G0281981 (hypothetical protein)

Genes annotated directly: involved in, IEA; IBA (4):
DDB_G0268224, DDB_G0288991, DG1124, gtaL

Further genes annotated to more specific terms (202):
mybA, med16, DDB_G0275667, DDB_G0291159, DDB_G0269842, DDB_G0292000, DDB_G0275113, DDB_G0285875, DDB_G0267732, DDB_G0293590, cdk8, wdr5, mybP, DDB_G0268502, cdk9-2, DDB_G0271982, hbx8, DDB_G0285059, med12, DDB_G0282409, DDB_G0276125, DDB_G0285389, gbfA, DDB_G0282425, lin9,
tupA, med22, med25, DDB_G0288747, srfD, DDB_G0289893, DDB_G0272871, DDB_G0279661, DDB_G0268866, amiB, med1, cdk1, gflC, hbx4, DDB_G0285057, DDB_G0289573, mybF, DDB_G0273231, DG1040, DDB_G0279373, DDB_G0285837, med17, DDB_G0278015, DDB_G0293562, DDB_G0280119,
cinD-1, DDB_G0268678, DDB_G0284289, DDB_G0275289, isw, DDB_G0279863, dr1, DDB_G0284007, DDB_G0267968, srfC, rblA, DDB_G0282849, gtf2f1, DDB_G0282385, cdc73, DDB_G0269826, DDB_G0275823, DDB_G0283945, DDB_G0278209, mybAA, DDB_G0286523, med18, wdr75, dhx33, elp3,
med21, DDB_G0284799, cycH, DDB_G0281039, rvb1, med27, DDB_G0272186, DDB_G0268280, DDB_G0288277, gcn5, DDB_G0291342, med20, jcdG, nfyC-1, sir2D, DDB_G0277197, tcf25, DDB_G0288707, med10, DDB_G0284441, DDB_G0285031, DDB_G0289861, hbx6, DDB_G0279979, med26,
rvb2, DDB_G0277341, DDB_G0275875, DDB_G0290947, gtf2b, DDB_G0270760, DDB_G0280777, DDB_G0287951, DDB_G0280261, cinD-2, DDB_G0279243, mybQ, arpD, DDB_G0282187, nfyC-2, DDB_G0268506, DDB_G0267556, bdp1, DDB_G0291904, elp2, DDB_G0291798, DDB_G0284195, pwp1, DDB_G0293544, spt5,
DDB_G0270046, med7, DDB_G0279767, elp1, cdk7, DDB_G0272532, taf9, psmC6, DDB_G0269810, DDB_G0277749, DDB_G0274013, DDB_G0293846, DDB_G0283357, DDB_G0292960, DDB_G0286805, DDB_G0287727, rmp, DDB_G0278487, mip1-1, med23, DDB_G0277043, srfA, TFIIIA, DDB_G0270410, mip1-2,
med9, elp4, hbx9, DDB_G0277687, DDB_G0283797, DDB_G0286539, snf12-2, DDB_G0288087, ku70, mybD, DDB_G0285635, mybS, med11, DDB_G0277611, med19, DDB_G0292990, dyrk1, DDB_G0271690, DDB_G0272620, DDB_G0283749, DDB_G0281251, DDB_G0273679, med14, DDB_G0279347, DDB_G0276677,
DDB_G0275433, maf1, DDB_G0268102, DDB_G0274165, DDB_G0279321, DDB_G0283859, DDB_G0283793, DDB_G0277543, cycL, DDB_G0271798, DDB_G0269778, taf6, DDB_G0290989, DDB_G0267532, snf12-1, DDB_G0269936, med6, med4, DDB_G0289413, DDB_G0290073, DDB_G0291432, cdk9-1, DDB_G0272534, DDB_G0283201, utp15,
med24, cycK
